GO0003215 cardiac right ventricle morphogenesis
Rattus norvegicus, miEAA, miRWalk GO mature

microRNAs (2):
- rno-miR-31a-5p
- rno-miR-1-3p
